Organism: Mus musculus
Source: miEAA, GO Annotations indirect mature

microRNAs (17):
- mmu-miR-297a-5p
- mmu-miR-466i-3p
- mmu-miR-362-3p
- mmu-miR-466o-3p
- mmu-miR-758-3p
- mmu-miR-329-3p
- mmu-miR-466f-3p
- mmu-miR-9-5p
- mmu-miR-7b-5p
- mmu-miR-541-5p
- mmu-miR-141-3p
- mmu-miR-344e-3p
- mmu-miR-344d-3p
- mmu-miR-466m-3p
- mmu-miR-200a-3p
- mmu-miR-410-3p
- mmu-miR-362-5p

microRNA set: regulation of calcium-dependent activation of synaptic vesicle fusion (GO:0150037)
